Organism: Homo sapiens
Source: Rat Genome Database disease ontology annotations
Further genes annotated only to more specific terms: 749
Evidence codes: EXP inferred from experiment; IAGP association of genotype and phenotype; IEP expression pattern; ISO sequence orthology

Genes annotated directly (113):
- CNGA3 (cyclic nucleotide gated channel subunit alpha 3): IAGP from ClinVar; IAGP from ClinVar PMID:14757870
- BEST1 (bestrophin 1): IAGP from ClinVar; IAGP from ClinVar PMID:21273940
- CAT (catalase): treatment, ISO PMID:17514533
- PRPF31 (pre-mRNA processing factor 31): IAGP from ClinVar PMID:28492532
- IMPDH1 (inosine monophosphate dehydrogenase 1): IAGP from ClinVar PMID:11875050
- MPDZ (multiple PDZ domain crumbs cell polarity complex component): IAGP from ClinVar PMID:23240096
- PPT1 (palmitoyl-protein thioesterase 1): IAGP from ClinVar PMID:10191107
- PRPH2 (peripherin 2): IAGP from ClinVar PMID:11934323; IAGP from ClinVar PMID:14557183; IAGP from ClinVar PMID:16916875; 3 more
- CDHR1 (cadherin related family member 1): IAGP from ClinVar PMID:17576681
- RPGR (retinitis pigmentosa GTPase regulator): IAGP from ClinVar; IAGP from ClinVar PMID:10480356; IAGP from ClinVar PMID:10932196
- VEGFA (vascular endothelial growth factor A): EXP from CTD PMID:19324842
- SAG (S-antigen visual arrestin): IAGP from ClinVar PMID:15234147
- ICAM1 (intercellular adhesion molecule 1): EXP from CTD PMID:19324842
- GFAP (glial fibrillary acidic protein): ISO PMID:18836575
- MMACHC (metabolism of cobalamin associated C): IAGP from ClinVar PMID:16311595
- ATXN1 (ataxin 1): EXP from CTD PMID:28182653
- IFNA2 (interferon alpha 2): EXP from CTD PMID:12578794
- AHI1 (Abelson helper integration site 1): IAGP from ClinVar PMID:15322546
- CDH3 (cadherin 3): IAGP from ClinVar PMID:12445216
- MAP2K3 (mitogen-activated protein kinase kinase 3): treatment, ISO PMID:16805832
- COL18A1 (collagen type XVIII alpha 1 chain): IAGP from ClinVar PMID:12415512; IAGP from ClinVar PMID:25741868
- MMP9 (matrix metallopeptidase 9): EXP from CTD PMID:23075401
- OCLN (occludin): EXP from CTD PMID:19324842
- PROM1 (prominin 1): IAGP from ClinVar PMID:10205271; IAGP from ClinVar PMID:28492532
- TNF (tumor necrosis factor): EXP from CTD PMID:19324842
- APOE (apolipoprotein E): susceptibility, IAGP PMID:17562993
- COL9A1 (collagen type IX alpha 1 chain): EXP from CTD PMID:16909383
- ERCC8 (ERCC excision repair 8, CSA ubiquitin ligase complex subunit): ISO PMID:17145777
- AQP4 (aquaporin 4): ISO PMID:18836575
- TSPAN12 (tetraspanin 12): IAGP from ClinVar PMID:26244290
- ADGRV1 (adhesion G protein-coupled receptor V1): IAGP from ClinVar PMID:19357117
- SDCCAG8 (SHH signaling and ciliogenesis regulator SDCCAG8): EXP from CTD PMID:20835237
- MIR182 (microRNA 182): EXP from CTD PMID:27208084
- ADAMTS18 (ADAM metallopeptidase with thrombospondin type 1 motif 18): IAGP from ClinVar PMID:23818446
- MIR183 (microRNA 183): EXP from CTD PMID:27208084
- PKD2 (polycystin 2, transient receptor potential cation channel): EXP from CTD PMID:25013951
- MVK (mevalonate kinase): IAGP from ClinVar PMID:16835861
- PYGM (glycogen phosphorylase, muscle associated): IAGP from ClinVar PMID:10918252
- SSBP1 (single stranded DNA binding protein 1): IAGP from ClinVar PMID:25741868
- HGSNAT (heparan-alpha-glucosaminide N-acetyltransferase): IAGP from ClinVar PMID:17033958
- CACNA2D4 (calcium voltage-gated channel auxiliary subunit alpha2delta 4): IAGP from ClinVar PMID:17033974; IAGP from ClinVar PMID:28492532
- NBAS (NBAS subunit of NRZ tethering complex): IAGP from ClinVar; IAGP from ClinVar PMID:26073778
- SRD5A3 (steroid 5 alpha-reductase 3): IAGP from ClinVar PMID:20637498
- CTSD (cathepsin D): IAGP from ClinVar PMID:16670177
- CEP290 (centrosomal protein 290): IAGP from ClinVar PMID:16199547; IAGP from ClinVar PMID:16909394; IAGP from ClinVar PMID:25741868
- KCNV2 (potassium voltage-gated channel modifier subfamily V member 2): IAGP from ClinVar PMID:16909397
- CTC1 (CST telomere replication complex component 1): IAGP from ClinVar PMID:22267198
- AFG3L2 (AFG3 like matrix AAA peptidase subunit 2): IAGP from ClinVar PMID:26467025
- TTPA (alpha tocopherol transfer protein): EXP from CTD PMID:11752462
- DYNC2H1 (dynein cytoplasmic 2 heavy chain 1): IAGP from ClinVar; IAGP from ClinVar PMID:25741868
- VSX1 (visual system homeobox 1): EXP from CTD PMID:15051220
- EPAS1 (endothelial PAS domain protein 1): ISO PMID:14608355
- RP1L1 (RP1 like 1): IAGP from ClinVar; IAGP from ClinVar PMID:16199547; IAGP from ClinVar PMID:25741868
- RP2 (RP2 activator of ARL3 GTPase): IAGP from ClinVar; IAGP from ClinVar PMID:10862093
- CRB1 (crumbs cell polarity complex component 1): IAGP from ClinVar PMID:15623792; IAGP from ClinVar PMID:23379534
- WDR19 (WD repeat domain 19): IAGP from ClinVar; IAGP from ClinVar PMID:22019273
- MTNR1A (melatonin receptor 1A): EXP from CTD PMID:21915336
- TYR (tyrosinase): IAGP from ClinVar PMID:10987646
- LCA5 (lebercilin LCA5): IAGP from ClinVar PMID:23946133
- WDPCP (WD repeat containing planar cell polarity effector): IAGP from ClinVar PMID:17576681
- CDH23 (cadherin related 23): IAGP from ClinVar PMID:11138009; ISO PMID:14609561
- ABCC6 (ATP binding cassette subfamily C member 6): IAGP from ClinVar PMID:12673275; IAGP from ClinVar PMID:25741868
- UCHL1 (ubiquitin C-terminal hydrolase L1): ISO PMID:18836575
- RHO (rhodopsin): IAGP from ClinVar PMID:11139241; IAGP from ClinVar PMID:14566652; IAGP from ClinVar PMID:18385078; 3 more
- PEX7 (peroxisomal biogenesis factor 7): IAGP from ClinVar PMID:12325024
- CHAT (choline O-acetyltransferase): EXP from CTD PMID:23075401
- TPP1 (tripeptidyl peptidase 1): IAGP from ClinVar PMID:10330339
- CLRN1 (clarin 1): IAGP from ClinVar PMID:22135276
- CNGB1 (cyclic nucleotide gated channel subunit beta 1): IAGP from ClinVar PMID:15557452; IAGP from ClinVar PMID:25741868
- HMOX1 (heme oxygenase 1): EXP from CTD PMID:23075401
- BBS5 (Bardet-Biedl syndrome 5): IAGP from ClinVar PMID:28492532
- CASP3 (caspase 3): ISO PMID:18836575
- USH2A (usherin): IAGP from ClinVar; IAGP from ClinVar PMID:10729113; IAGP from ClinVar PMID:28492532
- PDGFB (platelet derived growth factor subunit B): EXP from CTD PMID:11840346
- CFAP410 (cilia and flagella associated protein 410): IAGP from ClinVar PMID:25741868
- AIRE (autoimmune regulator): IAGP from ClinVar PMID:10677297; IAGP from ClinVar PMID:17118990
- USP45 (ubiquitin specific peptidase 45): IAGP from ClinVar PMID:25741868
- MTTP (microsomal triglyceride transfer protein): IAGP from ClinVar PMID:18027103
- PTPRC (protein tyrosine phosphatase receptor type C): EXP from CTD PMID:19324842
- COQ8B (coenzyme Q8B): IAGP from ClinVar PMID:25741868
- SNRNP200 (small nuclear ribonucleoprotein U5 subunit 200): IAGP from ClinVar PMID:24938718
- IFT140 (intraflagellar transport 140): IAGP from ClinVar PMID:17576681; IAGP from ClinVar PMID:22503633; IAGP from ClinVar PMID:25741868
- GUCY2D: IAGP from ClinVar PMID:10951519; IAGP from ClinVar PMID:17724218; IAGP from ClinVar PMID:27422788; 1 more
- SIRT1 (sirtuin 1): EXP from CTD PMID:23217256
- PHYH (phytanoyl-CoA 2-hydroxylase): IAGP from ClinVar PMID:10767344
- RLBP1 (retinaldehyde binding protein 1): IAGP from ClinVar PMID:10102299
- IQCB1 (IQ motif containing B1): IAGP from ClinVar; IAGP from ClinVar PMID:15723066
- CERKL (CERK like autophagy regulator): IAGP from ClinVar PMID:14681825
- RPGRIP1 (RPGR interacting protein 1): IAGP from ClinVar PMID:11528500; IAGP from ClinVar PMID:25741868
- MTHFR (methylenetetrahydrofolate reductase): ISO PMID:20532821
- NR2E3 (nuclear receptor subfamily 2 group E member 3): IAGP from ClinVar; IAGP from ClinVar PMID:17564971
- ABAT (4-aminobutyrate aminotransferase): ISO PMID:18412635
- GRK1 (G protein-coupled receptor kinase 1): IAGP from ClinVar PMID:25741868; ISO PMID:10549637
- MERTK (MER proto-oncogene, tyrosine kinase): IAGP from ClinVar PMID:28492532
- FZD4 (frizzled class receptor 4): EXP from CTD PMID:17103440; IAGP from ClinVar
- CLN6 (CLN6 transmembrane ER protein): IAGP from ClinVar PMID:19135028
- CYP4V2 (cytochrome P450 family 4 subfamily V member 2): IAGP from ClinVar PMID:16179904
- NOS2 (nitric oxide synthase 2): EXP from CTD PMID:23075401
- MIR96 (microRNA 96): EXP from CTD PMID:27208084
- GPR179 (G protein-coupled receptor 179): IAGP from ClinVar; IAGP from ClinVar PMID:28492532
- AP5Z1 (adaptor related protein complex 5 subunit zeta 1): IAGP from ClinVar PMID:20613862
- PCARE (photoreceptor cilium actin regulator): IAGP from ClinVar PMID:20398886
- PRPF8 (pre-mRNA processing factor 8): IAGP from ClinVar PMID:11468273; IAGP from ClinVar PMID:25741868
- RP1 (RP1 axonemal microtubule associated): IAGP from ClinVar; IAGP from ClinVar PMID:11095597; IAGP from ClinVar PMID:11527933; 1 more
- NMNAT1 (nicotinamide nucleotide adenylyltransferase 1): IAGP from ClinVar PMID:22842229
- GPR143 (G protein-coupled receptor 143): IAGP from ClinVar PMID:15965158; IAGP from ClinVar PMID:17960122
- EYS (EGF-like photoreceptor maintenance factor): IAGP from ClinVar PMID:18836446
- EFEMP1 (EGF-like fibulin extracellular matrix protein 1): IAGP from ClinVar PMID:10369267
- ABCA4 (ATP binding cassette subfamily A member 4): IAGP from ClinVar; IAGP from ClinVar PMID:10090887; IAGP from ClinVar PMID:10206579; 19 more
- VIM (vimentin): EXP from CTD PMID:23075401
- IL10 (interleukin 10): IEP PMID:21273540 | treatment, ISO PMID:23720065
- THY1 (Thy-1 cell surface antigen): EXP from CTD PMID:23075401; ISO PMID:18836575
- ATF6 (activating transcription factor 6): IAGP from ClinVar PMID:25741868

Genes annotated directly: IAGP from ClinVar (12):
ACBD5, BBS9, CACNA1F, CNGB3, DRAM2, IFT172, IFT74, IMPG2, LAMA1, LRP5, NYX, VPS13B

Disease: retinal disease
An eye disease that is located in the retina.
Identifier: DOID:5679
Synonyms: retinal diseases; RETINAL DISORDER; RETINAL DISORDERS
Parent terms: is a eye disease
Child terms with annotated genes: bradyopsia (2); Aland Island eye disease (1); bestrophinopathy (2); Bietti crystalline corneoretinal dystrophy (3); cone dystrophy (11); foveal hypoplasia 1 (1); foveal hypoplasia 2 (1); retinal dystrophy with leukodystrophy (1); retinal arterial tortuosity (2); retinal vasculopathy with cerebral leukodystrophy (2); distal arthrogryposis type 5 (1); familial benign fleck retina (1); fundus albipunctatus (7); hypertensive retinopathy (2); retinopathy of prematurity (60); angioid streaks (1); Leber congenital amaurosis (80); retinal vascular disease (209); retinitis (28); retinal detachment (46); retinal edema (16); retinal degeneration (590); night blindness (34); Retinal Hemorrhage (3); Retina Reperfusion Injury (42); Roifman Syndrome (2); Central Serous Chorioretinopathy (1); Vitreoretinopathy with Phalangeal Epiphyseal Dysplasia (1); Microcephaly and Chorioretinopathy (4); Retinal Neoplasms (19); Retinal Dysplasia (4); Retinal Neovascularization (16); Sickle Cell Retinopathy (1); neovascular inflammatory vitreoretinopathy (15)
